Gene set: ALPHA-NAPHTHOFLAVONE
Species: Homo sapiens
Database: Harmonizome dataset DGIdb Drug Targets 2026
Description: An extended flavonoid resulting from the formal fusion of a benzene ring with the h side of flavone. A synthetic compound, it is an inhibitor of aromatase (EC 1.14.14.14). (Chemical Entities of Biological Interest Ontology, CHEBI_76995)
Link: https://dgidb.org/results?searchType=drug&searchTerms=ALPHA-NAPHTHOFLAVONE
Set type: drug
Association: protein-drug associations by data aggregation and curation
Measurement: association by data aggregation

Genes (7):
- CYP1B1 (cytochrome P450 family 1 subfamily B member 1)
- TSHR (thyroid stimulating hormone receptor)
- MAPK1 (mitogen-activated protein kinase 1)
- HSD17B10 (hydroxysteroid 17-beta dehydrogenase 10)
- TP53 (tumor protein p53)
- CYP2C19 (cytochrome P450 family 2 subfamily C member 19)
- CYP3A4 (cytochrome P450 family 3 subfamily A member 4)
